# DNASE2

Organism: Homo sapiens
Source: miEAA, miRTarBase mature

microRNAs (38):
- hsa-miR-150-5p
- hsa-miR-186-3p
- hsa-miR-186-5p
- hsa-miR-18a-3p
- hsa-miR-1913
- hsa-miR-193b-5p
- hsa-miR-197-3p
- hsa-miR-1976
- hsa-miR-3170
- hsa-miR-3187-3p
- hsa-miR-3201
- hsa-miR-320b
- hsa-miR-324-3p
- hsa-miR-3675-5p
- hsa-miR-4279
- hsa-miR-4435
- hsa-miR-4641
- hsa-miR-4701-5p
- hsa-miR-4716-5p
- hsa-miR-4722-3p
- hsa-miR-4740-3p
- hsa-miR-4755-3p
- hsa-miR-4781-3p
- hsa-miR-4791
- hsa-miR-498-5p
- hsa-miR-5001-3p
- hsa-miR-548s
- hsa-miR-549a-3p
- hsa-miR-588
- hsa-miR-6727-3p
- hsa-miR-6747-3p
- hsa-miR-6778-3p
- hsa-miR-6787-3p
- hsa-miR-6791-3p
- hsa-miR-6829-3p
- hsa-miR-6836-3p
- hsa-miR-6855-5p
- hsa-miR-6890-5p
